GO term: mitochondrial polycistronic RNA processing
Species: Gallus gallus
Database: Gene Ontology annotations
Description: The conversion of polycistronic RNA transcribed from a mitochondrial genome into mono- or bi-cistronic RNAs.
Identifier: GO:0140040
Parent terms: is a mitochondrial RNA processing
Aspect: biological process
Evidence codes: IEA electronic annotation

Genes annotated directly (1):
- FASTKD5 (FAST kinase domains 5): involved in, IEA
